Gene set: PMC3741284 F2
Species: Homo sapiens
Database: Enrichr library PFOCR Pathways 2023
Study: PMC3741284
Set type: genes read from a pathway figure of a published paper
Resource: https://pfocr.wikipathways.org/

Genes (27):
- ADAM12 (ADAM metallopeptidase domain 12)
- BIK (BCL2 interacting killer)
- CCR9 (C-C motif chemokine receptor 9)
- CDC42 (cell division cycle 42)
- CLEC3A (C-type lectin domain family 3 member A)
- CLOCK (clock circadian regulator)
- CREB1 (cAMP responsive element binding protein 1)
- DAB1 (DAB adaptor protein 1)
- EPS8 (EGFR pathway substrate 8, signaling adaptor)
- HRAS (HRas proto-oncogene, GTPase)
- ITGA4 (integrin subunit alpha 4)
- ITGB1 (integrin subunit beta 1)
- ITGB3 (integrin subunit beta 3)
- LCK (LCK proto-oncogene, Src family tyrosine kinase)
- MAPK15 (mitogen-activated protein kinase 15)
- MT-ND2 (mitochondrially encoded NADH dehydrogenase 2)
- NFIB (nuclear factor I B)
- PLAU (plasminogen activator, urokinase)
- PPARA (peroxisome proliferator activated receptor alpha)
- RET (ret proto-oncogene)
- RXRA (retinoid X receptor alpha)
- SF1 (splicing factor 1)
- SYNGR2 (synaptogyrin 2)
- TCF12 (transcription factor 12)
- VAV2 (vav guanine nucleotide exchange factor 2)
- WASF3 (WASP family member 3)
- XIAP (X-linked inhibitor of apoptosis)
